Organism: Homo sapiens
Source: Enrichr library BioPlex 2017
Set type: proteins that physically interact with the named protein or belong to its complex
Resource: http://bioplex.hms.harvard.edu/

Genes (17):
NDUFA13 YIPF3 NDUFS7 NDUFB11 WBP1 TMEM126B LPAR6 ACAD9 CSGALNACT2 NDUFS6 TIMMDC1 NDUFB5 ECSIT NDUFA8 SPPL2B TACR1 IMPDH1

Gene list: NDUFC2
